# Trafficking: endocytosis: clathrin

Organism: Caenorhabditis elegans
Source: WormCat

Genes (8):
- Y18D10A.22 (pseudo)
- rsd-3 (ENTH domain-containing protein)
- hipr-1 (Huntington interacting protein related 1)
- dnj-25 (J domain-containing protein)
- unc-11 (Phosphatidylinositol-binding clathrin assembly protein unc-11)
- tag-138 (ENTH domain-containing protein)
- chc-1 (putative clathrin heavy chain 1)
- clic-1 (Clathrin light chain)
